Organism: Homo sapiens
Source: Probes & Drugs

Targets (9):
- CYP2B6 (cytochrome P450 family 2 subfamily B member 6): cellular pActivity 5.29
- CYP3A4 (cytochrome P450 family 3 subfamily A member 4): cellular pActivity 5.66
- MYH6 (myosin heavy chain 6): inhibitor; drug target
- MYH7 (myosin heavy chain 7): inhibitor; drug target
- MYH7B (myosin heavy chain 7B): inhibitor; drug target
- MYL2 (myosin light chain 2): inhibitor; drug target
- MYL3 (myosin light chain 3): inhibitor; drug target
- MYL4 (myosin light chain 4): inhibitor; drug target
- MYL7 (myosin light chain 7): inhibitor; drug target

Compound: Mavacamten
